Compounds and their targets, Probes & Drugs
Organism: Homo sapiens

PD145397: BRDT (biochemical pActivity 6.41); BRD4 (biochemical pActivity 6.68)
CDD-1102  HCl: BRDT (biochemical pActivity 8.15); BRD4 (biochemical pActivity 6.58)
Phen-DC3 Trifluoromethanesulfonate: BRIP1 (biochemical pActivity 7.19); DING (biochemical pActivity 7.1); TERT (cellular pActivity 7.2)
TELOMESTATIN: BRIP1 (biochemical pActivity 8.7); DING (biochemical pActivity 8.91); TERT (biochemical pActivity 8.43; cellular pActivity 7.24)
PETUNIDIN: BRPA (biochemical pActivity 4.21); CD38 (biochemical pActivity 4.41)
G43: BRPA (biochemical pActivity 4.78)
HA5: BRPA (biochemical pActivity 4.99)
NI-42: BRPF1 (antagonist); BRD1 (antagonist); BRPF3 (antagonist)
PD242921: BRPF1 (biochemical pActivity 4.54)
TRICYCLAZOLE: BRPF1 (biochemical pActivity 4.68)
NVS-CECR2-1: BRPF1 (biochemical pActivity 5.36); BPTF (biochemical pActivity 5.83); CECR2 (inhibitor; biochemical pActivity 7.22; cellular pActivity 6.8)
PD232892: BRPF1 (biochemical pActivity 5.8; cellular pActivity 5.8)
PD218445: BRPF1 (biochemical pActivity 6.72)
NMU (104-114): BRS3 (agonist; biochemical pActivity 5.66)
compound A [PMID: 28324017]: BRS3 (agonist; biochemical pActivity 6.6)
Bag-2: BRS3 (agonist; biochemical pActivity 7.02; cellular pActivity 6.88)
PMID20167483C22e: BRS3 (agonist; biochemical pActivity 7.6; cellular pActivity 7.6)
PMID24412111C9f: BRS3 (agonist; biochemical pActivity 7.77)
phenylacetyl-Ala,DTrp-phenthylamide: BRS3 (agonist; biochemical pActivity 7.85)
PMID25497965C17c: BRS3 (agonist; biochemical pActivity 7.92; cellular pActivity 7.92)
dimethyl shikonin oxime 5a: BRS3 (agonist; biochemical pActivity 8.42)
MK-7725: BRS3 (agonist; biochemical pActivity 8.52; cellular pActivity 8.44)
PMID24412111C9g: BRS3 (agonist; biochemical pActivity 8.77; cellular pActivity 8.77)
PMID12723954C21b: BRS3 (agonist; biochemical pActivity 9.7)
ML-18: BRS3 (antagonist; biochemical pActivity 5.32)
Licoisoflavone A: BRS3 (antagonist; biochemical pActivity 6.15)
LITORIN: BRS3 (biochemical pActivity 5.39); NMBR (biochemical pActivity 8.15); GRPR (biochemical pActivity 8.22)
[(N4-Bzdig)0]BB(7-14): BRS3 (biochemical pActivity 7.43); GRPR (cellular pActivity 9.64); NMBR (cellular pActivity 9.05)
PD129802: BRS3 (cellular pActivity 5.34)
Omeprazole sulfide: BRS3 (cellular pActivity 5.41)
PD155586: BSG (cellular pActivity 4.77)
PD155610: BSG (cellular pActivity 4.86)
PD155596: BSG (cellular pActivity 5.17)
vanin-1 inhibitor [PMID: 33196323]: BTD (cellular pActivity 4.62); VNN1 (inhibitor; biochemical pActivity 8.47; cellular pActivity 8.39)
NX-2127: BTK (binding agent; biochemical pActivity 7.74)
SNS-062: BTK (biochemical pActivity 5.26; cellular pActivity 7.7)
PD172883: BTK (biochemical pActivity 5.42; cellular pActivity 5.42)
PD172886: BTK (biochemical pActivity 5.66; cellular pActivity 7.28)
PD172885: BTK (biochemical pActivity 5.71; cellular pActivity 6.63)
PD172888: BTK (biochemical pActivity 5.86; cellular pActivity 7.28)
